GO term: determination of heart left/right asymmetry
Species: Rattus norvegicus
Database: Gene Ontology annotations
Description: Determination of the asymmetric location of the heart with respect to the left and right halves of the organism.
Identifier: GO:0061371
Synonyms: determination of cardiac left/right asymmetry
Parent terms: is a determination of left/right symmetry; part of heart development
Child terms with annotated genes: heart looping (58)
Aspect: biological process
Evidence codes: IEA electronic annotation; ISO sequence orthology; ISS sequence or structural similarity

Genes annotated directly (2):
- Megf8 (multiple EGF-like-domains 8): acts upstream of or within, ISO | involved in, ISS; IEA; ISO
- Mmp21 (matrix metallopeptidase 21): involved in, IEA; ISO

Genes annotated directly: acts upstream of or within, ISO (5):
- Cited2 (Cbp/p300 interacting transactivator with ED-rich tail 2)
- Hand1 (heart and neural crest derivatives expressed 1)
- Hand2 (heart and neural crest derivatives expressed 2)
- Odad3 (outer dynein arm docking complex subunit 3)
- Tbxt (T-box transcription factor T)

Further genes annotated to more specific terms (55):
- Aplnr (apelin receptor)
- Arl13b (ARF like GTPase 13B)
- Asb2 (ankyrin repeat and SOCS box-containing 2)
- C2cd3 (C2 domain containing 3 centriole elongation regulator)
- Ccdc39 (coiled-coil domain 39 molecular ruler complex subunit)
- Ccdc40 (coiled-coil domain 40 molecular ruler complex subunit)
- Cfc1 (cryptic, EGF-CFC family member 1)
- Dll1 (delta like canonical Notch ligand 1)
- Dnaaf1 (dynein, axonemal, assembly factor 1)
- Dnaaf19 (dynein axonemal assembly factor 19)
- Dvl1 (dishevelled segment polarity protein 1)
- Dvl2 (dishevelled segment polarity protein 2)
- Eng (endoglin)
- Fgf8 (fibroblast growth factor 8)
- Folr1 (folate receptor alpha)
- Foxh1 (forkhead box H1)
- Gata4 (GATA binding protein 4)
- Gja1 (gap junction protein, alpha 1)
- Hif1a (hypoxia inducible factor 1 subunit alpha)
- Ift172 (intraflagellar transport 172)
- Ift38 (intraflagellar transport 38)
- Ift52 (intraflagellar transport 52)
- Ift57 (intraflagellar transport 57)
- Ihh (Indian hedgehog signaling molecule)
- Kdm2a (lysine demethylase 2A)
- Kif3a (kinesin family member 3a)
- Lbx1 (ladybird homeobox 1)
- Lrp6 (LDL receptor related protein 6)
- Mef2c (myocyte enhancer factor 2C)
- Mesp1 (mesoderm posterior bHLH transcription factor 1)
- Mib1 (MIB E3 ubiquitin protein ligase 1)
- Mical2 (microtubule associated monooxygenase, calponin and LIM domain containing 2)
- Nkx2-5 (NK2 homeobox 5)
- Nodal (nodal growth differentiation factor)
- Notch1 (notch receptor 1)
- Notch2 (notch receptor 2)
- Noto (notochord homeobox)
- Nphp3 (nephrocystin 3)
- Ovol2 (ovo-like zinc finger 2)
- Psen1 (presenilin 1)
- Shh (sonic hedgehog signaling molecule)
- Smad3 (SMAD family member 3)
- Smo (smoothened, frizzled class receptor)
- Sox17 (SRY-box transcription factor 17)
- Srf (serum response factor)
- Stil (STIL, centriolar assembly protein)
- Sufu (SUFU negative regulator of hedgehog signaling)
- Tbx20 (T-box transcription factor 20)
- Tbx3 (T-box transcription factor 3)
- Tgfbr2 (transforming growth factor, beta receptor 2)
- Tmed2 (transmembrane p24 trafficking protein 2)
- Vangl2 (VANGL planar cell polarity protein 2)
- Wnt3a (Wnt family member 3A)
- Wnt5a (Wnt family member 5A)
- Zic3 (Zic family zinc finger 3)
